Organism: Homo sapiens
Source: miEAA, NPInter mature

microRNAs (22):
hsa-miR-193b-3p, hsa-miR-1271-3p, hsa-miR-3148, hsa-miR-15b-5p, hsa-miR-141-3p, hsa-miR-33b-3p, hsa-miR-532-3p, hsa-miR-135b-3p, hsa-miR-1228-3p, hsa-miR-663b, hsa-miR-200b-5p, hsa-miR-505-3p, hsa-miR-182-3p, hsa-miR-200a-5p, hsa-miR-96-5p, hsa-miR-409-5p, hsa-miR-4269, hsa-miR-200c-3p, hsa-miR-548d-3p, hsa-miR-135a-5p, hsa-miR-223-3p, hsa-miR-429

microRNA set: SIAH1
